# trabecula morphogenesis

Organism: Mus musculus
Source: miEAA, miRPathDB GO Biological process mature

microRNAs (12):
mmu-miR-34c-5p, mmu-miR-135a-5p, mmu-miR-211-5p, mmu-miR-135b-5p, mmu-miR-449c-5p, mmu-miR-582-5p, mmu-miR-449a-5p, mmu-miR-511-5p, mmu-miR-23b-3p, mmu-miR-532-5p, mmu-miR-449b, mmu-miR-23a-3p
